HOXA10
Homo sapiens, miEAA, TransmiR Transcription factors precursor

microRNAs (6):
hsa-let-7a-5p, hsa-let-7c, hsa-mir-100, hsa-mir-125b-1, hsa-mir-125b-2, hsa-mir-99a
